Relations of Homo sapiens PLEK in curated interaction databases, through Pathway Commons

PLEK interacts with ACTN1 (IntAct) [PMID 19722192]; ACVR1 (BIND/HPRD) [PMID 15761153]; ARHGEF1 (BioGRID) [PMID 33961781]; ATG16L1 (BioGRID) [PMID 30196744]; CAVIN2 (IntAct) [PMID 19722192]; F13A1 (IntAct) [PMID 19722192]; HSD17B4 (IntAct) [PMID 19722192]; INPP5A (IntAct/HPRD) [PMID 8999861]; LNX1 (BioGRID) [PMID 29121065]; MSN (IntAct) [PMID 19722192]; NHLRC2 (BioGRID) [PMID 30397336]; PF4 (IntAct) [PMID 19722192]; RDX (IntAct) [PMID 19722192]; RHOU (BioGRID) [PMID 26598620]; SARAF (BioGRID) [PMID 33961781]; TGFBR1 (BIND/HPRD) [PMID 15761153]; THBS1 (IntAct) [PMID 19722192]; WDR75 (IntAct/BioGRID) [PMID 28514442, 33961781].